Organism: Homo sapiens
Source: ChEA3 tissue library, other lower GI
Content: genes co-expressed with the factor in samples of this tissue

Co-expressed genes (300):
WRN STXBP4 ZNF322 MTERF1 CREB1 WDR89 ZNF519 ZNF286A ZNF717 RP11-1023L17.1 ERCC8 RNF2 PUS7L ZNF736 ZNF484 ANKRD6 CH17-64J14.4 ANKRD20A19P TTBK2 RP5-1021I20.4 RBM12B ALG10B GPATCH2L PFN1P2 MTAP
ZNF462 MOSMO ARHGAP42 MFAP3 TET1 ZNF256 TRMT5 ZNF678 ZNF17 RP11-453N18.1 ZNF28 ZNF699 EPB41L5 ZNF140 PIAS2 PTEN ORC3 USP37 ZNF254 AKR1B15 PRKRA KIFAP3 G2E3 ZNF780A HDX
ZNF638 ATP5F1AP10 RP11-9J18.1 ZNF280D IFT70A IGFL4 CAPS2 ZNF569 NOL10 CNTN4 LRIG2 ZNF772 UBE3A ZNF441 GTF3C3 ZMYM4 TPRXL USP31 BMS1P22 ZBTB44 MCM9 GGNBP1 RAD51B AASDHPPT OBI1
RXYLT1 DHX57 TPH2 ZNF805 LHX4 KANSL1L MAP3K1 ZNF614 RAB11FIP2 TAOK1 ZFP90 CHML ZNF780B HTRA4 OSGEPL1 ZNF627 ZKSCAN2 ZBED5 CCSAP CCDC88A SMAD5 ZNF93 ZNF782 NLGN1 ZNF211
ZNF644 CTD-2331H12.8 WDR41 TPTE2P2 CFL1P1 ERCC6L2 RP11-536C10.3 MIB1 ZNF721 PRDM5 RAB40A MATR3 ZNF141 CECR7 TTC5 PGGT1B RP11-526A4.1 ZNF229 RGR ASB4 KRABD5 RASGRP1 MRPS30 DYNAP ZNF510
GPR63 RMP64 GABPB1 HLTF AC000367.1 ZNF75D RPRD1A ANKEF1 XX-CR54.1 KLHL11 LECT2 C21orf91 RPS6KB1 ZNF571 TRMT11 CEP170 ATP10D DNAJB14 CEP85L ZNF37A ZNF420 NPM1P37 ZNF43 FIRRM CIBAR1
PAXBP1 B4GALNT2 ZNF564 ZSCAN20 EIF2AK3 PXYLP1 LRP6 PIK3C3 TMF1 NPAP1 FANCM ZNF808 ZNF184 UHRF2 HACE1 SNX18P3 DCP2 BEND3 ZNF354C CSNK1A1 RP11-484L7.1 AGK NBEA PDE6C METTL15
NCBP1 TAS2R31 DPY19L4 IPO11 TAF1A RIC1 SLC8A1 ZNF709 PEX1 MLH3 ANKRD18EP ALG1L2 CPN2 ZFP62 NAB1 ZNF12 CHM ZNF549 HLA-L P2RY1 ZMYM2 ZNF845 ZNF84 CASD1 TOGARAM1
ZNF613 ZNF41 OR11A1 SP4 HYCC2 BRWD1 TET2 RP11-815J4.6 ATF2 ROCK1 TESPA1 ZNF594 ARHGAP11B BEND6 ZNF248 PARP8 B4GALT6 HAUS6 TAS2R14 TAS2R15P KLRA1P ZNF148 ANGEL2 ZNF300 EHBP1
CTD-2311M21.2 ZNF81 PHF20L1 FAM149B1 ZNF260 EPHA6 SMC6 PALB2 PLGLB1 MED13 SMG1P2 RLF LL22NC03-80A10.6 CDH12P2 PRICKLE1 ZCCHC7 RIF1 TAS2R64P ZDHHC15 CTDSPL2 ZNF181 FASTKD2 MIER3 ZNF624 CBR4
ZNF883 ADCY10P1 DELEC1 USP46 L3HYPDH DIS3 MINDY3 ZNF112 LRRC58 ZBTB37 ATF7IP ZNF107 ALG10 TEX35 DONSON PPIP5K2 POT1 ASXL3 ARHGAP28 DZIP3 DDHD1 MOB1A WHAMMP2 FAM114A2 ZKSCAN7
GNRHR ZNF559-ZNF177 NANP PRTG INO80D FPGT-TNNI3K SP3 SMARCAD1 SYT16 PPHLN1 SMURF2 ZFYVE9 SPATA7 GRPEL2 ZNF493 ZFP28 HDAC9 KLHL7 PTBP2 RAD50 TPTEP1 ARIH1 SPTLC1 SMARCA5 CLOCK

Transcription factor: ZNF649 (zinc finger protein 649)
